# leaf development

Organism: Arabidopsis thaliana
Source: Gene Ontology annotations
Aspect: biological process
Evidence codes: IBA biological aspect of ancestor; IDA direct assay; IEA electronic annotation; IEP expression pattern; IGI genetic interaction; IMP mutant phenotype; TAS traceable author statement

The process whose specific outcome is the progression of the leaf over time, from its formation to the mature structure.

Genes annotated directly (124):
- ACLA-1 (ATP-citrate lyase A-1): acts upstream of or within, IMP PMID:15608338
- AG (K-box region and MADS-box transcription factor family protein): acts upstream of or within, IEP PMID:19755537
- AGL79 (AGAMOUS-like 79): acts upstream of or within, IMP PMID:29354153
- ALDH5F1 (aldehyde dehydrogenase 5F1): involved in, IMP PMID:21690177
- ALG10 (DIE2/ALG10 family): acts upstream of or within, IMP PMID:21707802
- AN3 (SSXT family protein): acts upstream of or within, IMP PMID:15326298 | involved in, IMP PMID:19648231; IEA
- ARF10 (auxin response factor 10): acts upstream of or within, IMP PMID:17672844
- ARF19 (auxin response factor 19): acts upstream of or within, IGI with NPH4 PMID:15960621 | involved in, IBA
- AT1G08410 (P-loop containing nucleoside triphosphate hydrolases superfamily protein): acts upstream of or within, IMP PMID:25319368
- AT1G11500 (transmembrane protein, putative (DUF1218)): acts upstream of or within, IMP PMID:29139551
- AT1G29010 (verprolin): acts upstream of or within, IMP PMID:23444332 | involved in, IBA
- AT1G31040 (PLATZ transcription factor family protein): acts upstream of or within, IMP PMID:29949656
- AT1G56180 (ATP-dependent zinc metalloprotease): acts upstream of or within, IMP PMID:26702056
- AT2G16800 (high-affinity nickel-transport family protein): acts upstream of or within, IGI with AT4G35080 PMID:32306898; IMP PMID:32306898 | involved in, IBA
- AT2G20080 (uncharacterized protein): involved in, IBA
- AT2G24060 (Translation initiation factor 3 protein): acts upstream of or within, IMP PMID:27535792
- AT2G32280 (GPI inositol-deacylase C, putative (DUF1218)): acts upstream of or within, IMP PMID:29139551
- AT2G34010 (verprolin): acts upstream of or within, IMP PMID:23444332 | involved in, IBA
- AT3G08640 (alphavirus core family protein (DUF3411)): acts upstream of or within, IMP PMID:23596191
- AT3G11450 (DnaJ and Myb-like DNA-binding domain-containing protein): acts upstream of or within, IGI with AT5G06110 PMID:27630184
- AT3G15380 (Plasma-membrane choline transporter family protein): involved in, IMP PMID:29284002
- AT4G14720 (TIFY domain/Divergent CCT motif family protein): acts upstream of or within, IMP PMID:16916932; IMP PMID:20460583
- AT4G21310 (transmembrane protein, putative (DUF1218)): acts upstream of or within, IMP PMID:29139551
- AT4G28840 (mediator of RNA polymerase II transcription subunit): acts upstream of or within, IMP PMID:23444332 | involved in, IBA
- AT4G35080 (high-affinity nickel-transport family protein): acts upstream of or within, IGI with AT2G16800 PMID:32306898; IMP PMID:32306898 | involved in, IBA
- AT5G04810 (pentatricopeptide (PPR) repeat-containing protein): acts upstream of or within, IDA PMID:29687222
- AT5G06110 (DnaJ and myb-like DNA-binding domain-containing protein): acts upstream of or within, IGI with AT3G11450 PMID:27630184
- AT5G41920 (GRAS family transcription factor): acts upstream of or within, IMP PMID:24517883 | involved in, IBA
- AT5G47390 (myb-like transcription factor family protein): acts upstream of or within, IMP PMID:24806884
- AVP1 (Inorganic H pyrophosphatase family protein): acts upstream of or within, IMP PMID:20460583
- BARD1 (breast cancer associated RING 1): acts upstream of or within, IMP PMID:18591352
- BRI1 (Leucine-rich receptor-like protein kinase family protein): acts upstream of or within, IMP PMID:20460583
- CRC (Plant-specific transcription factor YABBY family protein): involved in, IBA
- CRF1 (cytokinin response factor 1): acts upstream of or within, IMP PMID:16832061
- CRF3 (cytokinin response factor 3): acts upstream of or within, IMP PMID:16832061
- CRF4 (cytokinin response factor 4): acts upstream of or within, IMP PMID:16832061
- CRF5 (cytokinin response factor 5): acts upstream of or within, IMP PMID:16832061
- CRF6 (cytokinin response factor 6): acts upstream of or within, IMP PMID:16832061
- CUC2 (NAC (No Apical Meristem) domain transcriptional regulator superfamily protein): acts upstream of or within, IMP PMID:17098808
- CUL1 (cullin 1): acts upstream of or within, IMP PMID:23319550
- CUL4 (cullin4): acts upstream of or within, IMP PMID:16792691; IMP PMID:18223036
- CYP90D1 (cytochrome P450, family 90, subfamily D, polypeptide 1): acts upstream of or within, IGI with ROT3 PMID:17138693 | involved in, IEA
- DCAF1 (DDB1-CUL4 associated factor 1): acts upstream of or within, IMP PMID:18552200
- DGK2 (diacylglycerol kinase 2): acts upstream of or within, IMP PMID:16081412
- DGK7 (diacylglycerol kinase 7): acts upstream of or within, IMP PMID:16081412
- DOT1 (Glycine-rich protein family): acts upstream of or within, IMP PMID:18643975
- DOT2 (SART-1 family): acts upstream of or within, IMP PMID:18643975
- DOT4 (Pentatricopeptide repeat (PPR) superfamily protein): acts upstream of or within, IMP PMID:18643975
- DPA4 (AP2/B3-like transcriptional factor family protein): acts upstream of or within, IGI with MIR164a PMID:22675210
- DRL1: acts upstream of or within, IMP PMID:8392411
- DWF4 (Cytochrome P450 superfamily protein): acts upstream of or within, IMP PMID:17908154
- EID1 (F-box family protein): acts upstream of or within, IMP PMID:16412087
- EVE1 (ubiquitin family protein): acts upstream of or within, IMP PMID:21624980
- FAS1 (chromatin assembly factor-1 (FASCIATA1) (FAS1)): acts upstream of or within, IMP PMID:17021044
- FAS2 (Transducin/WD40 repeat-like superfamily protein): acts upstream of or within, IMP PMID:17021044
- FER1 (ferretin 1): acts upstream of or within, IGI with FER4, FER3 PMID:18826427
- FER3 (ferritin 3): acts upstream of or within, IGI with FER4, FER1 PMID:18826427
- FER4 (ferritin 4): acts upstream of or within, IGI with FER3, FER1 PMID:18826427
- GA20OX1 (2-oxoglutarate (2OG) and Fe(II)-dependent oxygenase superfamily protein): acts upstream of or within, IMP PMID:20460583
- GCP2 (gamma-tubulin complex protein 2): acts upstream of or within, IMP PMID:16603653 | involved in, IEA
- GIF2 (GRF1-interacting factor 2): acts upstream of or within, IMP PMID:19648231 | involved in, IEA
- GIF3 (GRF1-interacting factor 3): acts upstream of or within, IMP PMID:19648231 | involved in, IEA
- GRF4 (growth-regulating factor 4): acts upstream of or within, TAS PMID:12974814
- GRF5: acts upstream of or within, TAS PMID:12974814; IMP PMID:20460583 | involved in, IBA
- GRF6: acts upstream of or within, TAS PMID:12974814
- GRF7: acts upstream of or within, TAS PMID:12974814
- GRF8: acts upstream of or within, TAS PMID:12974814
- GRF9: acts upstream of or within, TAS PMID:12974814
- HSP81-2 (heat shock protein 81-2): acts upstream of or within, IMP PMID:14592967
- IBM1 (Transcription factor jumonji (jmjC) domain-containing protein): acts upstream of or within, IMP PMID:18218897
- ICK1 (Cyclin-dependent kinase inhibitor family protein): acts upstream of or within, IMP PMID:18005227
- LCD1 (reticulata-like protein, putative (DUF3411)): acts upstream of or within, IMP PMID:12848826; IMP PMID:23596191
- LFR (ARM repeat superfamily protein): acts upstream of or within, IMP PMID:18846319; IMP PMID:29775508
- MSI1 (Transducin/WD40 repeat-like superfamily protein): acts upstream of or within, IMP PMID:17021044
- NGA1 (AP2/B3-like transcriptional factor family protein): acts upstream of or within, IMP PMID:16603651 | involved in, IBA
- NGA2 (AP2/B3-like transcriptional factor family protein): acts upstream of or within, IMP PMID:16603651 | involved in, IBA
- NGA3 (AP2/B3-like transcriptional factor family protein): acts upstream of or within, IMP PMID:16603651 | involved in, IBA
- NGA4 (AP2/B3-like transcriptional factor family protein): acts upstream of or within, IMP PMID:16603651 | involved in, IBA
- NHX1 (Na+/H+ exchanger 1): acts upstream of or within, IMP PMID:14535887
- NOA1 (P-loop containing nucleoside triphosphate hydrolases superfamily protein): acts upstream of or within, IMP PMID:18469163
- NPH4 (Transcriptional factor B3 family protein / auxin-responsive factor AUX/IAA-like protein): acts upstream of or within, IGI with ARF19 PMID:15960621 | involved in, IBA
- NUC-L1 (nucleolin like 1): acts upstream of or within, IMP PMID:17369435
- OST1 (Protein kinase superfamily protein): acts upstream of or within, IMP PMID:20200070
- PAPS1 (poly(A) polymerase 1): acts upstream of or within, IMP PMID:23918356
- PARVUS (Nucleotide-diphospho-sugar transferases superfamily protein): acts upstream of or within, IMP PMID:17944810
- PCN (Transducin family protein / WD-40 repeat family protein): acts upstream of or within, IMP PMID:22158464
- PFN2 (profilin 2): acts upstream of or within, IMP PMID:26160044
- PFS2 (Homeodomain-like superfamily protein): acts upstream of or within, IMP PMID:15659481
- PKS1 (phytochrome kinase substrate 1): involved in, IBA
- PKS2 (phytochrome kinase substrate 2): acts upstream of or within, IMP PMID:20071603 | involved in, IBA
- PLL4 (poltergeist like 4): acts upstream of or within, IMP PMID:16112663 | involved in, IEA
- PLL5 (pol-like 5): acts upstream of or within, IMP PMID:16112663 | involved in, IEA
- POP2 (Pyridoxal phosphate (PLP)-dependent transferases superfamily protein): involved in, IMP PMID:21690177
- PPC1 (phosphoenolpyruvate carboxylase 1): acts upstream of or within, IMP PMID:25588735
- PPC2 (phosphoenolpyruvate carboxylase 2): acts upstream of or within, IGI with PPC1 PMID:25588735
- PPD1: acts upstream of or within, IMP PMID:16916932; IMP PMID:20460583
- PRF1 (profilin 1): acts upstream of or within, IMP PMID:26160044
- PRL1 (pleiotropic regulatory locus 1): acts upstream of or within, IMP PMID:18223036
- PTF1 (plastid transcription factor 1): acts upstream of or within, IGI with TCP3, TCP10, TCP4, TCP5 PMID:21119060; IGI with TCP3, TCP10, PTF1, TCP4 PMID:28842549
- RABE1b (RAB GTPase homolog E1B): acts upstream of or within, IGI with VAR2 PMID:30915096
- RAV1 (uncharacterized protein): acts upstream of or within, IMP PMID:15040885
- RBR1 (retinoblastoma-related 1): acts upstream of or within, IMP PMID:16361519
- RDR6 (RNA-dependent RNA polymerase 6): acts upstream of or within, IGI with AS2 PMID:16006579
- REF6 (relative of early flowering 6): acts upstream of or within, IMP PMID:18467490
- RPN10 (regulatory particle non-ATPase 10): acts upstream of or within, IMP PMID:12671091
- RPN12a (regulatory particle non-ATPase 12A): acts upstream of or within, IMP PMID:11826296
- SCR (GRAS family transcription factor): acts upstream of or within, IGI with AT5G41920 PMID:24517883 | involved in, IBA
- SDG21 (SET domain group 21): acts upstream of or within, IMP PMID:23204429
- SHR (GRAS family transcription factor): acts upstream of or within, IMP PMID:20739610; IMP PMID:24517883 | involved in, IBA
- SPL9 (squamosa promoter binding protein-like 9): acts upstream of or within, IDA PMID:18492871; IMP PMID:18492871
- SUB (Leucine-rich repeat protein kinase family protein): acts upstream of or within, IMP PMID:22805005 | involved in, IBA
- TAA1 (uncharacterized protein): acts upstream of or within, IMP PMID:18394996
- TCP10 (TCP domain protein 10): acts upstream of or within, TAS PMID:16169896; IGI with TCP3, PTF1, TCP4, TCP5 PMID:21119060; IGI with TCP3, TCP10, PTF1, TCP4 PMID:28842549
- TCP17 (TCP domain protein 17): acts upstream of or within, IGI with TCP3, TCP10, PTF1, TCP4 PMID:28842549
- TCP2 (TEOSINTE BRANCHED 1, cycloidea and PCF transcription factor 2): acts upstream of or within, IMP PMID:21119060; IGI with TCP3, TCP10, TCP10, PTF1 PMID:28842549
- TCP24 (TEOSINTE BRANCHED 1, cycloidea, and PCF family 24): acts upstream of or within, TAS PMID:16169896; IMP PMID:21119060
- TCP3 (TEOSINTE BRANCHED 1, cycloidea and PCF transcription factor 3): acts upstream of or within, TAS PMID:16169896; IGI with TCP3, TCP10, PTF1, TCP4 PMID:21119060; IGI with TCP3, TCP10, TCP10, PTF1 PMID:28842549
- TCP4 (TCP family transcription factor 4): acts upstream of or within, TAS PMID:16169896; IGI with TCP3, TCP10, PTF1, TCP5 PMID:21119060; IGI with TCP3, TCP10, PTF1, TCP4 PMID:28842549
- TCP5 (TEOSINTE BRANCHED 1, cycloidea and PCF transcription factor 5): acts upstream of or within, IGI with TCP3, TCP10, PTF1, TCP4 PMID:21119060; IGI with TCP3, TCP10, PTF1, TCP4 PMID:28842549
- TUBG1 (gamma-tubulin): acts upstream of or within, IMP PMID:16603653 | involved in, IEA
- TWD1 (FKBP-type peptidyl-prolyl cis-trans isomerase family protein): acts upstream of or within, IMP PMID:12410806
- UBP15 (ubiquitin-specific protease 15): acts upstream of or within, IMP PMID:18485060 | involved in, IEA
- UBP16 (ubiquitin-specific protease 16): acts upstream of or within, IGI with UBP15 PMID:18485060 | involved in, IEA
- VAL3 (VP1/ABI3-like 3): involved in, IMP PMID:17158584; IBA

Genes annotated directly: involved in, IEA (6):
PAC, PLL2, ROT3, UBP17, UBP18, UBP19

Further genes annotated to more specific terms (224):
ATE1, AT2G19730, AT4G26950, COR15A, NAC053, MKK9, PSAT1, ARF2, FLP, AGAL2, AT4G21970, PIN1, MLO12, GAMMA-VPE, SGR5, AtATG18a, KIN10, CDKB1;1, ICU2, ALD1, NAC069, AT1G60160, DRNL, AT1G53190, RPL5B,
AT3G14067, ASL1, AN, HST, AT5G39520, AT4G21930, ESP, CRK3, TRN1, OCT1, UBP14, APG7, OPS, WRKY70, MYA2, AT1G01230, AT5G22720, IDD16, YLS9, PID, RIN13, MNP, HB-1, SARK, SR1,
UPL5, MAP18, NUC, SPL10, BOB1, AT5G08560, LBD37, JAG, LTI78, SAG12, ATHB-15, SAG29, WRKY53, AT4G18570, CRF2, GSR 1, PAD4, AT3G15040, ZPR3, RR2, ATH13, AT2G34340, CLF, AT5G60680, AT4G30790,
SRG1, ATG2, HAI1, AT5G03230, CVP2, LAX2, BLI, PRS, RLP41, NAC067, HUB2, NRT1.5, TRH1, ATHB13, PEN3, AT2G28400, PDF2, IDD14, AtS40-3, AT4G22750, PID2, PES1, WOX8, PLDALPHA1, AT4G10500,
MPK6, HUB1, NEET, ESR1, BLH2, AGO1, CHI, ESC, CGR3, ABCG11, HB51, XIK, TOP1ALPHA, AT5G42000, LARP1c, CCX4, AT3G27110, BLH4, ASL5, AT3G62080, AGL42, NAC3, MSL10, NAC036, ATML1,
CPR5, AT1G64360, AT5G19700, AS1, TRO, KUP9, SAG21, STV1, ATCES1, ATL5, GSL05, UBA2A, ATAF2, HK3, NAC042, ABCG14, AT4G04630, AT1G25320, HDG3, TAR1, AT1G11700, AT3G09000, AT1G29640, ABCG9, WOX2,
RCA, ENP, BFN1, SFC, TAR2, WRKY30, NSN1, APG5, LTI65, RPN8A, BOP1, DMR6, AT5G16470, DML3, AT3G15010, YLS7, AT5G19730, AT2G44300, WAG2, LARP1b, AT5G45630, ERH3, EIN2, ALPHA DOX2, URH2,
MES16, NAC6, CCD8, ATB' GAMMA, AT3G45210, LAP2, AT1G66330, UGT76B1, RPS13A, ASP3, CYP71, NAC017, NAC083, ABO1, EDM2, NAP, WAG1, IAA20, WRKY22, MED32, ARF1, COR15B, DOT3, ER, ZPR1,
INV-E, AT2G25625, ATDOF4.2, RSH1, IQD5, LCR, OLI2, AT1G61930, BIN2, RSH3, AT3G60800, MYA1, AT1G77600, SAUL1, AT3G15070, AT2G31690, SAG20, SERK4, DOT5, NTM1, VCS, RPT2a, AT2G41060, AT3G49720

Identifier: GO:0048366
Parent terms: is a phyllome development
Child terms with annotated genes: leaf morphogenesis (89); leaf senescence (129); stipule development (1); cotyledon development (58); leaf pavement cell development (8)
